Organism: Arabidopsis thaliana
Source: Gene Ontology annotations
Aspect: biological process
Evidence codes: IEA electronic annotation; IEP expression pattern

Genes annotated directly (4):
- AT1G66180 (Eukaryotic aspartyl protease family protein): acts upstream of or within, IEP PMID:21421703
- ATL15 (RING/U-box superfamily protein): acts upstream of or within, IEP PMID:21421703
- DIN9 (Mannose-6-phosphate isomerase, type I): involved in, IEP PMID:18755683; IEA
- MEE31 (Mannose-6-phosphate isomerase, type I): involved in, IEP PMID:18755683; IEA

GO term: response to L-ascorbic acid
Any process that results in a change in state or activity of a cell or an organism (in terms of movement, secretion, enzyme production, gene expression, etc.) as a result of an L-ascorbic acid (vitamin C) stimulus.
Identifier: GO:0033591
Synonyms: response to L-ascorbate; response to vitamin C
Parent terms: is a response to vitamin; is a response to monosaccharide
